Organism: Homo sapiens
Source: Harmonizome dataset DISEASES Text-mining Gene-Disease Association Evidence Scores
Set type: disease
Association: gene-disease associations from automated text-mining of biomedical literature
Measurement: association by text-mining

Genes (86):
CRYGS, MIP, LAMA3, GJA8, AKR1B1, SOD2, CRYBB2, SORD, CRYAA, GALK1, TENT5D, CAT, GPX1, GPX5, GPX4, MSRB1, CRYBB1, XPNPEP1, G6PD, CBARP, GSTM1, RNF8, SRP72, GSTA3, GSTA2,
GSTA4, GSTA1, PXDN, DNAH8, CRYAB, ANGPTL6, ALB, GSR, GALT, CRYGC, AFM, GSTT1, GSTT4, LGALS7, NIN, TALDO1, AKR1B10, MGAM, GCNT2, GSN, KCNJ12, PRB3, SLC25A20, PDLIM1, GSTM3,
CTH, IDO1, CRYGD, KLK15, SLC7A11, LARGE1, PRDX6, DKK3, CSN1S1, TGFB2, PLG, WIPF2, ARL6IP5, LDHC, HSPB1, LOXL1, APEH, NDP, BAG1, TKT, HSF4, SLC6A7, ACP3, ARHGEF1, CENPV,
AMD1, ADIPOR1, HLA-DMA, EPHA2, ANG, CALD1, MPIG6B, SLC23A1, CAST, ADRB2, TNFSF13B

Gene set: senile cataract
